GO term: positive regulation of transcription by RNA polymerase I
Species: Bos taurus
Database: Gene Ontology annotations
Description: Any process that activates or increases the frequency, rate or extent of transcription mediated by RNA polymerase I.
Identifier: GO:0045943
Synonyms: positive regulation of transcription from Pol I promoter; positive regulation of transcription from RNA polymerase I promoter; up regulation of transcription from RNA polymerase I promoter; up-regulation of transcription from RNA polymerase I promoter; upregulation of transcription from RNA polymerase I promoter
Parent terms: is a regulation of transcription by RNA polymerase I; is a positive regulation of DNA-templated transcription
Regulates: positively regulates transcription by RNA polymerase I
Child terms with annotated genes: positive regulation of transcription of nucleolar large rRNA by RNA polymerase I (10)
Aspect: biological process
Evidence codes: IBA biological aspect of ancestor; IEA electronic annotation; ISS sequence or structural similarity

Genes annotated directly (7):
- DHX33 (DEAH-box helicase 33): involved in, IBA
- G3N2A6: involved in, IBA
- F1MP59: involved in, IBA
- SIRT7 (sirtuin 7): involved in, ISS
- UTP15 (UTP15 small subunit processome component): involved in, IBA; IEA
- HEATR1 (HEAT repeat containing 1): involved in, IBA; IEA
- WDR75 (WD repeat domain 75): involved in, IEA; IBA

Genes annotated directly: involved in, IEA (7):
- WDR43 (WD repeat domain 43)
- RASL11A (RAS like family 11 member A)
- LYAR (Ly1 antibody reactive)
- ERBB2 (erb-b2 receptor tyrosine kinase 2)
- EIF2AK3 (eukaryotic translation initiation factor 2 alpha kinase 3)
- BNC1 (basonuclin zinc finger protein 1)
- CARM1 (coactivator associated arginine methyltransferase 1)

Further genes annotated to more specific terms (9):
IPPK, MARS1, MTOR, NOL11, NUCLEOLIN, PIH1D1, PWP1, SMARCA4, SMARCB1
